Gene set: Axon guidance
Species: Homo sapiens
Database: Harmonizome dataset WikiPathways Pathways 2024
Description: The chemotaxis process that directs the migration of an axon growth cone to a specific target site in response to a combination of attractive and repulsive cues. (Gene Ontology, GO_0007411)
Link: https://www.wikipathways.org/pathways/WP5289.html
Set type: pathway
Association: protein-pathway associations from curated pathways
Measurement: association by literature curation

Genes (72):
ABL1, ABLIM3, ARHGEF12, BMPR1B, BMPR2, BOC, CDC42, CDK5, CFL1, CXCL12, CXCR4, DCC, DPYSL2, DPYSL5, EFNA1, EFNB1, ENAH, EPHA2, EPHB1, FES, FYN, FZD3, GDF7, GNAI1, GSK3B,
HRAS, ILK, ITGB1, L1CAM, LRIG2, LRRC4C, MAPK1, MET, MYL12B, NCK1, NGEF, NRP1, NTN3, NTN4, NTNG2, PARD3, PARD6A, PDPK1, PLXNA1, PRKCA, PRKCZ, PTCH1, RAC1, RAF1, RASA1,
RGMA, RHOD, ROBO1, ROBO2, ROBO3, ROCK1, RRAS, RYK, SEMA3A, SEMA5B, SEMA6C, SEMA7A, SHH, SLIT1, SLIT2, SLIT3, SRC, SRGAP2, TRPC1, UNC5D, WNT4, WNT5A
